Disease: Neu-Laxova syndrome 2
Species: Homo sapiens
Database: Alliance of Genome Resources disease annotations
Description: A serine deficiency that is characterized by multiple fatal malformations including ichthyosis, microcephaly, central nervous system abnormalities, limb deformities, intrauterine growth restriction, proptosis, anasarca, and micrognathia, and has material basis in autosomal recessive inheritance of mutation in the PSAT1 gene on chromosome 9q21.1, causing issues producing the amino acid serine.
Identifier: DOID:0080075
Parent terms: is a serine deficiency; is a Multiple Abnormalities
Evidence codes: IAGP association of genotype and phenotype; IEA electronic annotation

Associated genes (1):
- PSAT1 (phosphoserine aminotransferase 1): implicated, IAGP | implicated via orthology, IEA based on SER1 (Sce)
